Infection by Babesia bovis
Homo sapiens, DisGeNET, all sources

UMLS: C0276849
Class: Disease or Syndrome

Score below 0.1, mostly text-mined (9):
- ADRA1A (adrenoceptor alpha 1A)
- ADRA2B (adrenoceptor alpha 2B)
- BRS3 (bombesin receptor subtype 3)
- EDNRA (endothelin receptor type A)
- GPR42 (G protein-coupled receptor 42)
- SSTR4 (somatostatin receptor 4)
- LPAR2 (lysophosphatidic acid receptor 2)
- CXCR6 (C-X-C motif chemokine receptor 6)
- ACKR3 (atypical chemokine receptor 3)
